# dendritic microtubule

Organism: Mus musculus
Source: Gene Ontology annotations
Aspect: cellular component
Evidence codes: IDA direct assay; IEA electronic annotation; ISO sequence orthology

Any microtubule in a dendrite, a neuron projection.

Genes annotated directly (5):
- Drd4 (dopamine receptor D4): located in, ISO
- Map1a (microtubule-associated protein 1 A): located in, IDA (part of Purkinje cell; part of cerebellar cortex) PMID:25788676
- Bag2 (BCL2-associated athanogene 2): colocalizes with, IDA (part of hippocampal neuron) PMID:19228967
- Zfp804a (zinc finger protein 804A): located in, IEA; ISO
- Clip2 (CAP-GLY domain containing linker protein 2): located in, ISO

Identifier: GO:1901588
Synonyms: microtubule of dendrite; microtubulus of dendrite
Parent terms: is a microtubule; part of dendrite
